Organism: Homo sapiens
Source: DGIdb

Targets (6):
- BAZ2B (bromodomain adjacent to zinc finger domain 2B): DTC
- GAA (alpha glucosidase): DTC
- GBA1 (glucosylceramidase beta 1): DTC
- GMNN (geminin DNA replication inhibitor): DTC
- MAPT (microtubule associated protein tau): DTC
- SMAD3 (SMAD family member 3): DTC

Compound: GNF-PF-1295
